HCC38
Homo sapiens, Harmonizome dataset GDSC Cell Line Gene Expression Profiles

Set type: cell line
Association: gene-cell line associations by differential expression of gene across cell lines
Measurement: gene expression by microarray

High expression (126):
PSMF1 H2BC7 H2AC8 H2BC8 MMP20 H3C4 H1-2 H2AC11 ABRAXAS2 H3C10 H3C8 CSNK2A1 H2BC6 H2BC11 GNAL H2BC9 H2BC10 NSFL1C FOXI1 PF4V1 H2BC4 CLPTM1 INPP5A ZNF202 EN1
CLCC1 H2BC12L DSG1 TFCP2L1 BCL2L13 H2BC12 H2BC5 TSC22D2 H4C8 SLC2A11 H1-6 KTN1 IDH3B TRAPPC8 PCDHB6 MGP COL11A2 PCDHB8 CDKN3 ACTA1 FAM120A PSMD1 ID4 ERCC2 ANPEP
H2AC17 SLC25A51 H4C4 NOP56 BCCIP OR2B6 RMDN3 ZNF532 VPS16 RLN2 TTC23 SDHC PCDHB3 RPRD1A H2BC21 DHTKD1 VANGL1 CDK2AP1 RLN1 CRISPLD2 PCDH8 ELN GLB1L PTPRA WDHD1
ALX3 ISLR PFN2 COL9A3 CHMP3 PIP4K2C WWC2 DSC2 ZNF135 CDH22 PSME4 HOXC6 CDS2 GCNT2 WNT6 EDN2 UROS GGT5 ECHS1 KRT81 TACR1 MAN1A2 SMAD2 OSBPL1A LXN
TIMM8B H4C6 CABYR OR7A5 SNX16 POM121L9P AP2B1 UBE2K AHCYL1 NINJ1 DMPK TUBGCP2 TNNI2 PADI2 ATRN MCM10 HSPA14 GTF2H3 ABO AP1G1 ACTL6A RBBP8 EFEMP1 TF SHB
MPDZ

Low expression (127):
POLM, ZBTB18, DNAH7, PIH1D1, SRP14, VPS28, TRPM3, GARS1, HPS4, SLC25A6, SLCO1A2, MAK, EPS15, PIN1P1, HAMP, MDM2, ZNF282, UIMC1, CD2AP, TLL1, TBX5, SEC14L5, PYHIN1, VPS39, GRHPR,
FASTKD4, CHST1, KCNAB1, NKX3-2, BAG1, TPSG1, CSF2RA, DIS3, RPGR, RPL8, MOCS3, MECOM, RPL24, RAB3A, A4GNT, AVL9, EDA2R, PAX3, POLR1E, SAA4, DDX56, POLA1, FBXL15, SSBP1, AGGF1,
ZKSCAN5, CYP3A5, FGL1, DKK2, ZNF277, PRSS3P2, EPS8L3, NCR3, UXT, IL21, SCARF1, DKFZP564C152, KLHL20, NSA2, AP4M1, BTF3, PRSS3, GAD2, EFR3B, MATK, AIPL1, HUS1, IGLV2-14, LY6H, ZNF34,
PGM3, CKMT2, GPT, OPCML, HYPK, ROBO1, CROCC, AIMP2, GMPR2, KCND2, MTHFR, PORCN, NR2E3, EIF3D, LZTS1, PLAA, LIG4, TCN1, CNOT8, PDCD2, PTPRC, PTPN1, MRPL34, EEF2, EIF3M,
NBR2, POU4F2, RAB30, SNAP25, RIOK2, ZNF16, ONECUT1, CDK5, ZNF451, EHMT1, LARGE1, S100G, ITGB3BP, HDAC6, NIPSNAP1, NUDT18, CSF2RB, TUBGCP4, NECTIN3, ADGRB3, RUNX1T1, CASP10, PTEN, MSX1, NUDT2,
CCDC51, ADARB2
